Organism: Homo sapiens
Source: COMPARTMENTS (Jensen lab), experiments channel; confidence from 1 to 5
Aspect: cellular component

Genes annotated directly (3):
- SHMT2 (serine hydroxymethyltransferase 2): confidence 3, HPA
- IL17RC (interleukin 17 receptor C): confidence 3, HPA
- DTNBP1 (dystrobrevin binding protein 1): confidence 3, HPA

Genes annotated directly: confidence 1, HPA (53):
MTMR4 ATP6AP1 MAP7 CDC7 CDC42 KLK6 ZBTB49 ARL13B SYTL5 DST ARHGEF28 DHX57 SLC38A6 ZSCAN12 PRMT9 PMS2 S100A14 PTAR1 RELL1 N4BP1 ZNF44 SDHAF3 CEP131 ENSA EMC3
PIK3R4 CRY1 ACSF2 ELMO1 XKR4 NUAK1 BUD31 OCRL RFNG SHCBP1 PGM3 DECR2 SEPTIN10 CGREF1 DLK1 AXIN2 FRYL IGFN1 SLC16A1 ZNF263 HPF1 SCLT1 GLIPR2 ARHGAP39 PRC1
AIDA TIMELESS ALKBH2

Genes annotated directly: confidence 2, HPA (205):
ACVR1C ACVR2B ADAM23 ADAMTS20 AGA AKT1 ALKBH8 ANKRD10 ANKRD24 ARL6 ASRGL1 B4GALNT4 BBLN BRINP1 C19orf81 C1RL C21orf91 CA11 CCDC117 CCDC40 CCDC57 CDC42EP2 CDC42EP4 CDK16 CELF2
CENPE CEP120 CEP57 CFAP54 CHMP5 CISH CKAP2 CLNS1A CNFN COL11A1 COLEC11 CRACDL CRYBG1 CWC27 CYP4F2 DCXR DENND5B DEPDC4 DGCR8 DGLUCY DIAPH3 DNAJA1 DOCK9 DPY19L3 DUSP6
DYNC1I2 DZIP1L EFNB1 EIF4A2 EMC1 EML4 ENTPD1 ERP29 ESAM ESRRA EXOC1 F11R FAM91A1 FANCL FBXO30 FEZ1 FTH1 GFM1 GIGYF1 GIT2 GTF2F2 GYS1 HAS3 HMMR HOXC8
ID2 ID3 IDO1 IFT20 IFT22 IFT43 IGBP1 IGF2 IQCB1 IRAK4 KANSL2 KARS1 KATNB1 KIAA1671 KICS2 KIF18A KIF26B KIF2B KIFAP3 KLK10 KNSTRN LANCL1 LARP6 LDLRAP1 LRRC34
M0R3H8_HUMAN MAP2K5 MAP4 MAPDA MAPK1 MAPK3 MCM2 MEGF6 MPZL1 MRPL18 MRRF MYSM1 NAE1 NAP1L1 NDRG1 NEK8 NME8 NPRL2 NUCB1 NUDCD2 NUDT6 NUTF2 OFD1 OTUD7B PACS1
PCIF1 PGAP2 PIAS1 PLCD1 POLR1F POLR2C PPDPF PRKCI PSMA3 PSMD12 RABIF RAPGEFL1 RASEF RBM39 RETREG2 RHBDD3 RNF141 ROR1 RPL22L1 RPL6 RPUSD2 SCYL3 SEPTIN12 SEPTIN7 SKA1
SLC16A3 SLC24A1 SLC29A4 SMU1 SP4 SPAG1 SPRY2 SPTAN1 SQLE SRA1 SRPX2 SRRM3 STK32B SUSD1 SYNJ2 TACC1 TAF1A TBCA TCTN3 TEKT2 TIMM17B TIPARP TMEFF2 TMEM115 TMEM116
TMEM138 TMEM186 TMEM200C TMEM25 TMEM45A TMT1B TMTC3 TNFRSF12A TNKS2 TOR1AIP1 TRAPPC8 TSPAN12 TSPAN33 TTBK2 TTLL9 USP44 VPS45 WAPL WBP1L WDR11 WWC2 ZBTB18 ZC4H2 ZDHHC18 ZNF148
ZNF347 ZNF397 ZNF415 ZNF654 ZNF81

Term: microtubule
Any of the long, generally straight, hollow tubes of internal diameter 12-15 nm and external diameter 24 nm found in a wide variety of eukaryotic cells; each consists (usually) of 13 protofilaments of polymeric tubulin, staggered in such a manner that the tubulin monomers are arranged in a helical pattern on the microtubular surface, and with the alpha/beta axes of the tubulin subunits parallel to the long axis of the tubule; exist in equilibrium with pool of tubulin monomers and can be rapidly assembled or disassembled in response to physiological stimuli; concerned with force generation, e.g. in the spindle.
Identifier: GO:0005874
Synonyms: microtubuli; microtubulus
Parent terms: is a polymeric cytoskeletal fiber; part of microtubule cytoskeleton
